GO term: striatal medium spiny neuron differentiation
Species: Canis lupus familiaris
Database: Gene Ontology annotations
Description: The process in which a relatively unspecialized cell acquires specialized features of a medium spiny neuron residing in the striatum.
Identifier: GO:0021773
Synonyms: medium-sized spiny neuron differentiation; striatal MSN differentiation
Parent terms: is a forebrain neuron differentiation; is a GABAergic neuron differentiation; part of striatum development
Aspect: biological process
Evidence codes: IEA electronic annotation

Genes annotated directly (2):
- SHANK3 (SH3 and multiple ankyrin repeat domains 3): involved in, IEA
- INHBA (inhibin subunit beta A): involved in, IEA
